danthron
Homo sapiens, DSigDB

Evidence: PubChem bioassay activity

Targets (9):
- BCL2L1 (BCL2 like 1)
- CASP1 (caspase 1)
- EHMT2 (euchromatic histone lysine methyltransferase 2): Potency 3.5481 uM; Potency 7.9433 uM
- ESR1 (estrogen receptor 1): Potency 30.9497 uM
- HPGD (15-hydroxyprostaglandin dehydrogenase): Potency 35.4813 uM
- MCL1 (MCL1 apoptosis regulator, BCL2 family member)
- NFE2L2 (NFE2 like bZIP transcription factor 2): Ratio Potency (uM) 19.5279 uM; Ratio Potency (uM) 26.6011 uM; Potency 29.8493 uM
- NLRP1 (NLR family pyrin domain containing 1)
- NLRP3 (NLR family pyrin domain containing 3)
